Organism: Homo sapiens
Source: Harmonizome dataset GAD Gene-Disease Associations
Set type: disease
Association: gene-disease associations curated from genetic association studies
Measurement: genetic association by data aggregation from genome-wide association and other genetic association studies

Genes (9):
APOBEC3G, CCL3L1, CCR2, CCR5, HLA-B, HLA-DPA1, HLA-DQA1, HLA-DQB1, TRIM5

Gene list: hiv infections; hiv seropositivity
disease cluster belonging to disease group infection (Genetic Association Database)
